Gene list: R6BL(WBbt:0004014)
Species: Caenorhabditis elegans
Database: WormEnrichr library Anatomic Associations WormBase 2018
Set type: genes associated with an anatomical structure

Genes (29):
- flp-6 (QQDSEVEREMM)
- che-13 (Intraflagellar transport protein che-13)
- mab-21 (Protein male abnormal 21)
- bbs-2 (BBSome complex member bbs-2)
- osm-12 (BBSome complex member bbs-7)
- mab-20 (Semaphorin-2A)
- mab-3 (Protein male abnormal 3)
- arl-6 (ADP-ribosylation factor-like protein 6)
- che-2 (WD_REPEATS_REGION domain-containing protein)
- gly-2 (Alpha-1,6-mannosylglycoprotein 6-beta-N-acetylglucosaminyltransferase)
- sop-3 (Mediator complex subunit 1;Mediator of RNA polymerase II transcription subunit 1.1)
- eat-20 (Abnormal pharyngeal pumping eat-20)
- ldb-1 (LIM domain-binding protein 1;LIM interaction domain-containing protein)
- mec-6 (Mechanosensory abnormality protein 6)
- bbs-1 (BBSome complex member BBS1)
- nphp-4 (uncharacterized protein)
- osm-5 (Intraflagellar transport protein 88 homolog)
- cwp-5 (Coexpressed With Polycystins)
- stam-1 (Signal transducing adapter molecule 1)
- bbs-8 (Tetratricopeptide repeat protein 8)
- ins-2 (putative insulin-like peptide beta-type 2)
- ida-1 (Receptor-type tyrosine-protein phosphatase-like ida-1)
- bbs-5 (BBSome complex member bbs-5)
- lov-1 (Location of vulva defective 1)
- nphp-1 (Nephrocystin-1-like protein)
- unc-130 (Forkhead box protein unc-130)
- atp-2 (ATP synthase subunit beta, mitochondrial)
- pkd-2 (Polycystin-2)
- arl-13 (ADP-ribosylation factor-like protein 13B)
